Relations of Homo sapiens LINC00114 in MSigDB transcription factor motif sets, through Pathway Commons

LINC00114 has its expression controlled by AR; CEBPA; CEBPD; FOXJ1; FOXO4; HLF; HSF1; HSF2; NR3C1.